Organism: Homo sapiens
Source: Human Phenotype Ontology gene annotations

Genes with this phenotype in their diseases (17):
- EDA (ectodysplasin A): Oligodontia (ORPHA:99798, frequent)
- EDARADD (EDAR associated via death domain): Oligodontia (ORPHA:99798, frequent)
- FGFR1 (fibroblast growth factor receptor 1): Oligodontia (ORPHA:99798, frequent)
- GREM2 (gremlin 2, DAN family BMP antagonist): Oligodontia (ORPHA:99798, frequent)
- IFIH1 (interferon induced with helicase C domain 1): Singleton-Merten syndrome 1 (OMIM:182250, 10/11)
- IRF6 (interferon regulatory factor 6): Oligodontia (ORPHA:99798, frequent)
- KCTD1 (potassium channel tetramerization domain containing 1): dental radicular dysplasia (OMIM:621434, 2/9)
- LRP6 (LDL receptor related protein 6): Oligodontia (ORPHA:99798, frequent)
- MSX1 (msh homeobox 1): Oligodontia (ORPHA:99798, frequent)
- PAX9 (paired box 9): Oligodontia (ORPHA:99798, frequent)
- SMOC2 (SPARC related modular calcium binding 2): dentin dysplasia type I (OMIM:125400, 2/2)
- SSUH2 (ssu-2 homolog): dentin dysplasia type IC (OMIM:621559)
- SUMO1 (small ubiquitin like modifier 1): Oligodontia (ORPHA:99798, frequent)
- TGFA (transforming growth factor alpha): Oligodontia (ORPHA:99798, frequent)
- TONSL (tonsoku like, DNA repair protein): SPONASTRIME dysplasia (ORPHA:93357, occasional); spondyloepimetaphyseal dysplasia, sponastrime type (OMIM:271510)
- WNT10A (Wnt family member 10A): Oligodontia (ORPHA:99798, frequent)
- WNT10B (Wnt family member 10B): Oligodontia (ORPHA:99798, frequent)

Phenotype: Short dental root
Tooth root length more than 2 SD below mean, or subjectively apparently decreased tooth root length.
Identifier: HP:0006336
Synonyms: Decreased length of dental roots; Decreased length of tooth roots; Dental root hypoplasia; Dental root hypotrophy; Rhizomicry; Root dwarfism
Parent terms: is a Abnormal size of the dental root
